Organism: Mus musculus
Source: Mouse Genome Informatics, Mammalian Phenotype annotations of single-gene genotypes
Further genes annotated only to more specific terms: 3132

Genes whose perturbation gives this phenotype (80):
- 4933436I01Rik (RIKEN cDNA 4933436I01 gene): 4933436I01Rik<em1Utr>/Y PMID:32493902
- Adgrf3 (adhesion G protein-coupled receptor F3): Adgrf3<em1Kzt>/Adgrf3<em1Kzt> PMID:38697008
- Allc (allantoicase): Allc<em1Osb>/Allc<em1Osb> PMID:32588039
- Ankrd31 (ankyrin repeat domain 31): Ankrd31<em2Flor>/Ankrd31<em2Flor> PMID:34820371; Ankrd31<em3Flor>/Ankrd31<em3Flor> PMID:34820371
- Atp8b5 (ATPase, class I, type 8B, member 5): Atp8b5<em1Kzt>/Atp8b5<em1Kzt> PMID:38697008
- BC048671 (cDNA sequence BC048671): BC048671<em1Osb>/BC048671<em1Osb> PMID:38835510
- Cabs1 (calcium binding protein, spermatid specific 1): Cabs1<em1Osb>/Cabs1<em1Osb> PMID:32588039
- Cep128 (centrosomal protein 128): Cep128<em2Fzh>/Cep128<em2Fzh> PMID:35296684
- Cfap276 (cilia and flagella associated protein 276): Cfap276<em1Osb>/Cfap276<em1Osb> PMID:38697008
- Cfap68 (cilia and flagella associated protein 68): Cfap68<em1Osb>/Cfap68<em1Osb> PMID:38835510
- Cfap90 (cilia and flagella associated protein 90): Cfap90<em1Osb>/Cfap90<em1Osb> PMID:38697008
- Cfap97d1 (CFAP97 domain containing 1): Cfap97d1<em1Osb>/Cfap97d1<em1Osb> PMID:32785227
- Cimip4 (ciliary microtubule inner protein 4): Cimip4<em1Osb>/Cimip4<em1Osb> PMID:32561905
- Ctag2 (cancer/testis antigen 2): Ctag2<em1Utr>/Y PMID:32493902
- Cylc1 (cylicin, basic protein of sperm head cytoskeleton 1): Cylc1<em2Chnsr>/Y PMID:38573307
- Ddx19b (DEAD box helicase 19b): Ddx19b<em1Chaw>/Ddx19b<+> PMID:30699353
- Dnah10 (dynein, axonemal, heavy chain 10): Dnah10<em2Yxc>/Dnah10<em2Yxc> PMID:34237282
- Drc11 (dynein regulatory complex subunit 11): Iqca1<em1Osb>/Iqca1<em1Osb> PMID:32588039
- Eddm3b (epididymal protein 3B): Eddm3b<em1Osb>/Eddm3b<em1Osb> PMID:32588039
- Elobl (elongin B-like): Elobl<em1Osb>/Elobl<em1Osb> PMID:38786026
- Erich2 (glutamate rich 2): Erich2<em1Osb>/Erich2<em1Osb> PMID:32561905
- Fam209 (family with sequence similarity 209): Fam209<em2Osb>/Fam209<em2Osb> PMID:34471926
- Fam229b (family with sequence similarity 229, member B): Fam229b<em1Osb>/Fam229b<em1Osb> PMID:32588039
- Fbxw15 (F-box and WD-40 domain protein 15): Fbxw15<em1Osb>/Fbxw15<em1Osb> PMID:38786026
- Fbxw5 (F-box and WD-40 domain protein 5): Fbxw5<em1Osb>/Fbxw5<em1Osb> PMID:38697008
- Fmo13 (flavin containing monooxygenase 13): Gm4846<em1Osb>/Gm4846<em1Osb> PMID:38835510
- Fscb (fibrous sheath CABYR binding protein): Fscb<em1Osb>/Fscb<em2Osb> PMID:32588039
- Glt6d1 (glycosyltransferase 6 domain containing 1): Glt6d1<em2Osb>/Glt6d1<em2Osb> PMID:32561905
- Gltd3 (glycosyltransferase 6 domain containing 3): 4930568D16Rik<em1Osb>/4930568D16Rik<em1Osb> PMID:32561905
- Gm1140 (predicted gene 1140): Gm1140<em1Utr>/Y PMID:32493902
- Gm14692 (predicted gene 14692): Gm14692<em1Utr>/Y PMID:32493902
- Gm6812 (predicted gene 6812): Gm6812<em1Utr>/Y PMID:32493902
- Hdgfl1 (HDGF like 1): Hdgfl1<em1Osb>/Hdgfl1<em1Osb> PMID:32588039
- Hmgcs2 (3-hydroxy-3-methylglutaryl-Coenzyme A synthase 2): Hmgcs2<em2Wilh>/Hmgcs2<em2Wilh> PMID:31910233
- Iqub (IQ motif and ubiquitin domain containing): Iqub<em2Mngx>/Iqub<em2Mngx> PMID:36417862; Iqub<em3Mngx>/Iqub<em3Mngx> PMID:36417862
- Lelp1 (late cornified envelope-like proline-rich 1): Lelp1<em1Osb>/Lelp1<em1Osb> PMID:32588039
- Lrcol1 (leucine rich colipase-like 1): Lrcol1<em1Osb>/Lrcol1<em1Osb> PMID:32588039
- Lrrd1 (leucine rich repeats and death domain containing 1): Lrrd1<em1Osb>/Lrrd1<em1Osb> PMID:38697008
- Mageb4 (MAGE family member B4): Mageb4<em2Zhpw>/0 PMID:37451217
- Mir743 (microRNA 743): Mir743<em1Utr>/Y PMID:32493902
- Mix23 (mitochondrial matrix import factor 23): Mix23<em1Osb>/Mix23<em1Osb> PMID:38786026
- Mnmip1 (manchette microtubule inner protein 1): Sh3d21<em1Kzt>/Sh3d21<em1Kzt> PMID:38835510
- Mroh7 (maestro heat-like repeat family member 7): Mroh7<em1Osb>/Mroh7<em1Osb> PMID:38697008
- Nemp1 (nuclear envelope integral membrane protein 1): Nemp1<em1Osb>/Nemp1<em1Osb> PMID:38697008
- Nlrp2 (NLR family, pyrin domain containing 2): Nlrp2<em1Kzt>/Nlrp2<em1Kzt> PMID:38786026
- Npl (N-acetylneuraminate pyruvate lyase): Npl<em2Avps>/Npl<em2Avps> PMID:37390204
- Nt5c1b (5'-nucleotidase, cytosolic IB): Nt5c1b<em1Osb>/Nt5c1b<em1Osb> PMID:38835510
- Oas1h (2'-5' oligoadenylate synthetase 1H): Oas1h<em1Osb>/Oas1h<em1Osb> PMID:38786026
- Pbk (PDZ binding kinase): Pbk<em2Sdgl>/Pbk<em2Sdgl> PMID:32586419
- Pdk1 (pyruvate dehydrogenase kinase, isoenzyme 1): Pdk1<tm1a(EUCOMM)Hmgu>/Pdk1<tm1a(EUCOMM)Hmgu> PMID:33773101; Pdk1<tm1b(EUCOMM)Hmgu>/Pdk1<tm1b(EUCOMM)Hmgu> PMID:33773101
- Pithd1 (PITH (C-terminal proteasome-interacting domain of thioredoxin-like) domain containing 1): Pithd1<tm1Ohi>/Pithd1<tm1Ohi> PMID:31915251
- Pkd1l2 (polycystic kidney disease 1 like 2): Pkd1l2<em1Osb>/Pkd1l2<em1Osb> PMID:38786026
- Polr1a (polymerase (RNA) I polypeptide A): Polr1a<em2Knwea>/Polr1a<+> PMID:37075751; Polr1a<tm1d(EUCOMM)Hmgu>/Polr1a<+> PMID:37075751
- Ppp1r42 (protein phosphatase 1, regulatory subunit 42): Ppp1r42<em1Osb>/Ppp1r42<em1Osb> PMID:38835510
- Pramel13 (PRAME like 13): Pramel13<em2Dean>/Pramel13<em2Dean> PMID:31729367
- Pramel34 (PRAME like 34): Pramel34<em1Kzt>/Pramel34<em1Kzt> PMID:38786026
- Pramel47 (PRAME like 47): Pramel47<em1Kzt>/Pramel47<em1Kzt> PMID:38786026
- Prss58 (serine protease 58): Prss58<em1Osb>/Prss58<em1Osb> PMID:32561905
- Prssly (serine protease-like, Chr Y): X/Prssly<em2Fjw> PMID:35485405
- Saxo4 (stabilizer of axonemal microtubules 4): Saxo4<em1Osb>/Saxo4<em1Osb> PMID:38835510
- Slfnl1 (schlafen like 1): Slfnl1<em1Osb>/Slfnl1<em1Osb> PMID:32561905
- Socs4 (suppressor of cytokine signaling 4): Socs4<m1Nch>/Socs4<m1Nch> PMID:24809749
- Spata24 (spermatogenesis associated 24): Spata24<em1Osb>/Spata24<em1Osb> PMID:32588039
- Spata31g1 (SPATA31 subfamily G member 1): Spata31g1<em1Ctu>/Spata31g1<em1Ctu> PMID:36871790
- Spata45 (spermatogenesis associated 45): Spata45<em1Osb>/Spata45<em1Osb> PMID:38697008
- Sppl2c (signal peptide peptidase 2C): Sppl2c<em1Osb>/Sppl2c<em1Osb> PMID:32561905
- Spz1 (spermatogenic leucine zipper 1): Spz1<em1Osb>/Spz1<em1Osb> PMID:38835510
- Sting1 (stimulator of interferon response cGAMP interactor 1): Sting1<em1Osb>/Sting1<em1Osb> PMID:38786026
- Stpg3 (sperm tail PG rich repeat containing 3): Stpg3<em1Osb>/Stpg3<em1Osb> PMID:32561905
- Tektl1 (tektin like 1): Tektl1<em1Osb>/Tektl1<em1Osb> PMID:38835510
- Tex36 (testis expressed 36): Tex36<em1Osb>/Tex36<em1Osb> PMID:32561905
- Teyorf1 (testis expressed, Chromosome Y open reading frame 1): Teyorf1<em1Fjw>/Teyorf1<em1Fjw> PMID:35485405; Teyorf1<em2Fjw>/Teyorf1<em2Fjw> PMID:35485405; X/Teyorf1<em3Fjw> PMID:35485405
- Tmem114 (transmembrane protein 114): Tmem114<em1Osb>/Tmem114<em1Osb> PMID:32588039
- Tmem97 (transmembrane protein 97): Tmem97<em1Osb>/Tmem97<em1Osb> PMID:32588039
- Trim36 (tripartite motif-containing 36): Trim36<em1Osb>/Trim36<em1Osb> PMID:38697008
- Trpm3 (transient receptor potential cation channel, subfamily M, member 3): Trpm3<em1Alsh>/Trpm3<tm1Lex> PMID:33484482
- Tspan4 (tetraspanin 4): Tspan4<em1Osb>/Tspan4<em1Osb> PMID:38786026
- Tuba3b (tubulin, alpha 3B): Tuba3b<em1Smtb>/Tuba3b<em1Smtb> PMID:34326397
- Tubal3 (tubulin, alpha-like 3): Tubal3<em1Kzt>/Tubal3<em1Kzt> PMID:38786026
- Zar1l (zygote arrest 1-like): Zar1l<em1Kzt>/Zar1l<em1Kzt> PMID:38786026

Phenotype: reproductive system phenotype
the observable morphological and physiological characteristics of the mammalian organs associated with producing offspring that are manifested through development and lifespan
Identifier: MP:0005389
Synonyms: reproduction phenotype
Parent terms: is a mammalian phenotype
Child terms with annotated genes: abnormal reproductive system physiology (2216); abnormal reproductive system morphology (2243)
